# LORNOXICAM

Organism: Homo sapiens
Source: Probes & Drugs

Targets (7):
- PON1 (paraoxonase 1): biochemical pActivity 5.05
- PTGS2 (prostaglandin-endoperoxide synthase 2): inhibitor; drug target
- PTGS1 (prostaglandin-endoperoxide synthase 1): inhibitor; biochemical pActivity 4.66
- AMPC: biochemical pActivity 5.1
- FFP: biochemical pActivity 4.05
- POLB (DNA polymerase beta): biochemical pActivity 4.05
- ABCB11 (ATP binding cassette subfamily B member 11): biochemical pActivity 4.5; cellular pActivity 5.12
